# FNDC9

Organism: Homo sapiens
Source: miEAA, miRTarBase mature

microRNAs (18):
hsa-let-7e-5p, hsa-let-7a-5p, hsa-let-7c-5p, hsa-miR-6809-5p, hsa-miR-6797-3p, hsa-miR-6076, hsa-let-7i-5p, hsa-miR-5700, hsa-miR-4500, hsa-let-7f-5p, hsa-let-7b-5p, hsa-miR-6806-5p, hsa-miR-202-3p, hsa-let-7d-5p, hsa-let-7g-5p, hsa-miR-98-5p, hsa-miR-335-5p, hsa-miR-4458
